GO0006625 protein targeting to peroxisome
Mus musculus, miEAA, miRWalk GO mature

microRNAs (1):
mmu-miR-324-3p
